ferritin receptor activity (GO:0070287)
Homo sapiens, miEAA, GO Annotations indirect mature

microRNAs (1):
hsa-miR-335-5p
